Transcription factor: Zfp57 (zinc finger protein 57) (part 3 of 4)
Species: Mus musculus
Database: TFLink, small- and large-scale evidence

Targets, continued:
Clpx, Cys1, Rtn4, Aspdh, Vav1, Atat1, Trh, Psmd3, Cd247, Rflna, Scin, Crispld2, Mrpl28, Capn5, Coq10a, Serac1, Grip2, Cfap61, Muc19, Hnrnpdl, Trpt1, Myoz3, Alox12b, Cracr2a, Gucy1b1,
Lin54, Cpsf3, Kntc1, Fbxo2, Prss23, Ankle2, E2f3, Esyt3, Rspo4, Nudt19, Cpxm1, Trim26, Mef2c, Pno1, Grm4, Plekhh1, Map4k1, Ran, Gm3336, Tomm22, Mfsd8, Lsm12, Pou6f1, Dlgap5, Lce1a2,
Pi4k2a, Map9, Scp2, Brd9, Or51a43, Kcnk12, Nxf2, Xkr7, Mfsd11, Gabrb1, Mapkapk2, Cav2, Flcn, Pag1, Rufy3, Prox1, Vmn1r4, Tppp3, Bicd2, Mapk9, Or2t43, Smc2, Gfm2, Kcng3, Ndor1,
Epb42, Phlda3, Uqcr10, Gm11099, Mettl27, Bdkrb1, Mllt6, Lancl1, Casd1, Gfpt1, Htatsf1, Katna1, Slitrk2, Gorasp2, Pdcl3, Nefl, Wdfy2, Dnajc10, Mex3a, Cited2, Thumpd2, Rpl3, Gria2, Wdr90, Haus8,
CK137956, Hgd, Huwe1, Cep128, Alg5, Phax, Trappc6a, Guca2b, Fam131c, Ubl7, Anapc16, Elac2, Srrd, Zfp451, Fmn1, Mrnip, Zzef1, Lrrd1, Zfp995, Caskin2, Rreb1, Elp4, Lgals8, Srd5a3, Uhmk1,
Esrrb, Stoml2, Scrn3, Rab26, Esrrg, Sh3d19, Ngf, Itga8, Poln, Pwp2, Zpbp2, S100z, Pex3, 2310022A10Rik, Ehd3, Cox18, Lgals3bp, Rnmt, Tars2, Rab7b, Chrm3, Ubqln1, Liat1, Rasal3, Mllt1,
Atad1, Gm12258, Chst8, Cdc73, Spaca7, Calcoco1, Col9a2, Lama3, Gm10797, Odam, C2, Mxd1, Fosl1, Ddx10, Abca16, Prrt4, Tnfrsf1a, Sephs2, Naga, Hus1b, Tmem201, Adtrp, Slc35d3, Nup58, Nav1,
I0C0044D17Rik, Mon1a, Wtip, Ypel1, Gpr19, Npc1, Oc90, Lime1, Abca14, Kifc3, Pdxp, Pkm, Ncf2, Rspry1, Bambi, Onecut3, Epha2, Adamtsl5, Ankrd23, Vps28, Prok1, Rgs19, Cdh15, Trap1, Atp5mc2,
Atxn7l1, 4930544D05Rik, Ankrd44, Agrn, B930094E09Rik, Kcnj6, P3h1, Vipr1, Grin2b, Hrh4, Usp18, Trmt5, Maml1, Gtf2a1l, Polr2a, Haao, Clec2h, Taar7a, Poldip2, Dmbt1, Zfp106, Rad50, Zfp592, Tnfrsf19, Lrrc8c,
Vps13a, Adamts13, Serpinb7, Vmn1r212, Cfap97d1, Mink1, Matn4, H2ac25, Naa35, Dnajc18, 1700018B08Rik, Zkscan2, Lsm5, Nudt12, Mrpl58, Slc26a9, Nr2e1, F830045P16Rik, Fezf1, Mtmr14, Tcf25, Ssh1, Calcr, Abcc9, Nipal3,
Pla2g2a, Lcor, Wars2, Prima1, Kdm4a, Ccdc13, Tmem259, Cox16, Paqr3, Fkbp4, Fbxl12, Gm10447, Gpr157, Ddx39b, Ybey, Nlgn1, Rnf111, Hadh, Lrit3, Lmod2, Appl2, Pfkfb3, Igfbp3, Tmem213, Ghr,
Zfp57, Mybl2, Scube3, Nhlrc1, Cables2, Zfp772, Zfp488, Slc60a1, Sowahb, Tbck, Gpa33, Cfap57, Frg2f1, Mapk3, Mphosph6, Epx, Eif4a2, Omp, Herpud1, Ksr2, Zfp11, Inpp5k, Rho, Hs3st3a1, Cyb5r1,
Apol8, Trpc1, Itsn1, Dync2li1, Rpl38, Retsat, Rbp4, Lipg, Calm2, Fhod3, Kcnc2, Tgif1, Rmc1, Septin8, Dmrta1, Cacfd1, Ano3, Kcnk16, 4933408J17Rik, Kcne2, B3gnt9, Kctd20, Ing1, Arhgef4, Atp2a2,
Rnf183, Akr1a1, Krtap5-21, Bpifb4, Sigmar1, Slc2a6, Adam5, Crybg2, Mrpl9, Cdca3, Tnfsfm13, Plekhg5, Drc1, Kdm1b, Hectd1, Lama1, Cdkn2a, Proca1, Meis1, Plekhd1, Immp2l, Cpt1a, Osgin1, Rmdn1, Hif1an,
Lhx1, Rps6, Tnni1, Dna2, Sfmbt1, St8sia4, Bcl7c, Slc47a2, Sez6l, Mrpl10, Ptprcap, Itpr2, Tsc1, Pcnx3, Krtap8-1, Omt2a, Samhd1, Fgf12, Cfap210, Grina, Dennd2a, Arpc1b, Cnpy1, C1ql4, Hcn2,
Sp6, Eif4g2, Kcnh2, Tulp1, Slc1a2, Galp, Krt78, Sptbn4, Drc5, Lypd1, Prr36, Iqsec1, Asns, Hint2, Atpsckmt, Kri1, Lmf1, Tmem179b, Cep43, Amacr, Wdr53, Zfp82, Ddx50, Flii, Zfp593,
Sack1c, Ncaph2, Polr2b, Cnot1, Lrtm1, Elk4, Fancf, Ngb, Efnb3, Sgta, Ppfia2, Fkrp, Lmo7, Chrna5, Ptges3l, Mau2, Peli3, Ctnna2, Lrp2bp, Rhbdf1, Pus1, Idh3a, Zbtb38, Pcmtd2, Nova2,
Mrpl34, Sap25, Cercam, Ccdc51, Nol3, Bcl6, Ube2e2, Cept1, Rbbp4, Nrgn, Mterf4, Hmcn1, Arhgef2, Zc3h12c, Plaa, Acp5, Ap5s1, Mtpn, Zfp236, Celsr3, Mgat3, Nod2, Rdh13, Tmem53, Peak1,
Usp40, Gabarapl1, Fut2, Dnaja3, Ptgs2, Eif3j1, Son, Gmds, Clcn1, Gcfc2, Hepacam2, Mycbp2, Rnf216, Gtf2ird2, Ocel1, Scn3b, Polr1b, Septin4, Abi3bp, Ckmt1, Lat, Mtmr1, Nup85, Acp4, Cenpu,
Zfp663, Abhd16a, Spsb2, Rassf5, Atg2a, Ccne2, Fgf1, Ccr10, Tmem167b, Nprl2, Srrt, Cd82, Acer1, Gpatch2, Popdc1, Ehd1, Dynlt1, Atosa, Fcna, Dek, Atxn7, Cntn2, Ccdc85b, Zc2hc1b, Trmt112,
Tle1, Lsamp, Aak1, Col19a1, Nfyb, Ubxn11, Tle3, Traj38, Prn, Adgrf2, Asb15, Cnih2, Tspan33, Nop14, Skic8, Arl1, A730071L15Rik, Desi2, Or13e8, Zfp568, Fgf22, Chrna7, Mpc1, Barx2, Rassf6,
Zfand1, Got1l1, Sh3tc2, Fam47e, Rap1gds1, Gm9776, Lgals7, Lrp12, Itgb1bp1, Gak, Mgst1, Cnot11, Abhd18, Ckap5, Mertk, Kank2, Tgfbrap1, Pxylp1, Ccdc88a, Efs, Gphn, Adam9, Ccdc117, Pold3, Ppp1r13b,
Tbc1d16, Sez6l2, Arid2, Hsf2bp, Nek11, Ints8, Scly, Slc43a2, Scml4, Cmtm2b, Gm10775, Cpeb1, H2-Aa, Sgce, Il18r1, Orai3, Trmt1, Ncoa4, Rapgef1, Cryz, Limd1, Apobec1, Med1, Sumo3, Esam,
Padi1, Cstad, Agt, Nr3c2, Hoxc9, Rnf44, Klhl31, Kif1c, Lrfn2, Fastk, Man1a, Chd2, Grk4, Ttc21b, Cmtr1, Ifnl2, Rapgef6, Vgll3, Rbl2, Ndufv1, Sort1, Tor2a, Csf3r, Cacng8, Ash2l,
Gdap2, Ftsj3, Mmp9, C130032M10Rik, Fbxo33, Spata7, Ak9, Fastkd3, Ddrgk1, B3gat1, Acbd6, Spesp1, Kif2a, Prpf3, Ccdc33, Or10g7, Ak5, Zrsr2, Skic2, Rer1, Tubg2, Eva1a, Dnmt3l, Inpp5b, Or1j17,
Syvn1, Cd3e, Rhod, Slc2a12, Hif1a, Col8a1, Rdm1, Pax6, Abhd15, Ptpn6, Kif13a, Cyb5r2, Lrrc40, Rhbdl1, Triap1, Ildr1, Dstyk, Gamt, Pla2g6, Akr1c21, Shld1, Ctxn2, Dcbld2, Patz1, Evc2,
Stk11, Uso1, Gm10842, Rpp40, Scaper, Cecr2, Ugt1a6a, Wdr12, Nmrk1, Lrrn1, Poll, Nae1, Dlx6, Tmem9, Tmtc1, Igha, Igf2bp3, Slc36a1, Wnt5b, Mfn1, Ganc, Mlip, Mri1, Tsga10, Fgf21,
Ttll5, Suclg1, Shank1, Gjb6, Mroh2a, Msh5, Gabrq, Kcnd1, Zfp9, Zfp787, Ctrc, Asb13, Ppp3r2, Efemp2, Ldha, Rad23b, Abhd12, Plekha4, Tubgcp4, Tctn1, Setdb2, Mcl1, Nsrp1, Zfr2, Tbxas1,
Mob3a, P2ry6, Fbxo46, Dsc2, Cttnbp2nl, Ltbp4, Dtx1, Lck, Gnb2, Aspscr1, Ube2z, Shroom2, Phf13, Rpl10a, Tha1, Alg6, Mplkip, Nup133, Atg16l1, Atp5me, Prpf39, Mindy4, Exoc8, Gnaz, Gm10643,
Mzb1, Dnal1, Abhd5, Mtg2, Haus3, Mettl26, Abhd14a, Six1, Nbea, Gadd45a, Klk7, Cibar2, Terb2, Vmn1r191, Arhgef19, Rgs14, Mtnr1a, Srcin1, Trpc4, Rps20, Cdcp1, Pde4a, Efcab5, Klf15, Slc25a5,
Gipc2, Cav3, Tcirg1, Gata3un, Nudt6, Cdc6, Bok, Dcdc2a, Dnase1l1, Aqp6, Nt5c, D16Ertd472e, Tmem92, Cyb5b, Prodh2, Pcmt1, Ppp1r7, Fbh1, Nasp, Mrap, Srrm3, Foxn1, Ssx2ip, Pnmt, Abhd16b,
Arhgap44, Abca17, Snrpc, Ddx47, Tnrc6c, Ppp1r12a, Mthfd2, Crebzf, Rabgap1l, Med9, Frat1, Dnai2, Cd46, Swap70, Kansl1l, Hacd2, Ptbp3, C2cd5, Tomm6, Ly6g6d, Zswim5, Tmem125, Top6bl, Cyp11b2, Cops6,
Actr6, Srpk3, Txnl4a, Mapt, Shisal2a, Gm11060, Celf3, Sgms1, Numbl, Uspl1, Cdca2, Npw, Porcn, Gm17545, Cks1b, Tmem132e, Pla2g2e, Tmem169, Pax4, Nfya, Gna15, Dscam, Polg2, Tagln2, Ep400,
Gpx3, Ackr3, Pnpo, Washc1, Ncstn, Mmadhc, Slc49a3, Uqcrh, Nfu1, Zfp324, Rhno1, Il1r1, Prdx6, Gabpb1, C1qtnf1, Prpf38b, Polr2m, Chst13, Deaf1, Slc25a38, Camk2n1, Celf5, Bri3, Trp53tg5, Ica1,
Sar1b, Trpc4ap, Wrap73, Noa1, Zwint, Abl1, Epn2, Grsf1, Usp42, Nkx2-3, Exosc7, Raf1, Nup188, Gm6658, Gm26602, Kif17, Fabp6, Tapbp, Krit1, Krt87, Grin3a, Tsc22d4, Wdr73, Nhlrc3, Glis2,
Baiap2, Plec, Oasl2, Pde1c, Coa8, Ceacam19, Zap70, Sspo, Taldo1, Park7, P3h3, Glp1r, Nlrc5, Ccdc91, Nadk2, Kctd2, Pdgfb, Pithd1, Nin, Vil1, Sccpdh, Nme4, Gm44503, Becn1, Cep76,
Foxp1, Trappc1, Pced1b, Eml3, Amotl2, Adamts5, Hmg20b, Dao, Frs2, Ca12, Psme1, Emc1, Zbtb44, Tmem214, Yap1, Dnah17, Chrna9, Cog2, Robo3, Plekho1, Rab31, Tmem234, Sptbn1, Tssk1b, Osbpl7,
Nhej1, Cfd, Srl, Ciart, Tceanc2, Mis18bp1, Sec22a, Zbtb41, Hcfc1, Selenow, Diras1, Stbd1, Rnf214, Armh4, Acp1, Pitpnm1, Tekt2, Tasor2, Pdzd8, Scrib, Gtf2f2, Zbtb7a, Phospho1, Chkb, Mettl23,
Spata31f3, Irag1, Noc3l, Scarb1, Ssbp2, Bcl7b, Fndc7, Cldn24, Usf2, Khdc4, Tbc1d13, Gprc5c, Zbtb49, Gm17304, Neu1, Gfra2, Snapc4, Slco2b1, Vmn2r69, Ebna1bp2, Lrrc8a, Mapk8ip1, Zfp423, Ntan1, Eif2s3y,
Zfp282, Kif18b, Isy1, Rrbp1, Trpm8, Ep300, Lrp8, Plod1, Rnf157, Map1a, Bola1, Rmi1, Hrh2, Urb1, Erp44, Zbtb32, Pom121l2, Smtnl2, Ak6, Phlpp2, Rictor, Lrmda, Nr5a2, Sppl2a, Tm2d1,
Slc9c1, Pold2, Dmxl1, Gpr88, Tnip1, Tmem131, Psmb8, Adprm, Csnk2a1, Arhgef25, Fam171a1, Tmem167, Sgk3, Ndufab1, Ndufb5, Fst, Ifnar2, Syt1, Ttyh2, Smim1, Lmx1a, Zfp235, Or8g2, Elmo1, Gba2,
Tmem191, Ccn5, Or10k2, Ripk1, Polg, Chadl, Ubtd2, Myadml2, Insc, Tbc1d17, Tfcp2l1, Fyb2, Dmap1, Brd10, Acot13, Slc1a4, Timm44, Il6ra, Ostf1, Ubxn7, Cdkal1, Prex1, Prpf40b, Gli2, Gm5148,
Acss1, Hspa9, Nsmaf, Rbck1, Pcsk2, Or51a10, Thop1, Mtarc1, Txlna, Srm, Ifrd2, Runx3, Adcy4, Tnnt1, Thap7, Cox6a1, Cks2, Fau, Stag3, Htr2c, Ereg, Col9a3, Cdiptos, Ypel3, Rasd2,
Kif5c, Cdc37l1, Rybp, Rexo1, Cxxc4, Psmd11, Dusp5, Nrep, Cnbd2, Timm17b, Cryl1, H4c1, Parvg, Cog4, Laptm5, Airim, Dusp14, Tppp, Ripply1, Ncmap, St6galnac2, Trim58, Etfb, Cdk20, Rgs16,
Fhip1b, Gm42688, Uqcrq, Atl1, Ttc24, Sdhaf3, Ggh, Tfdp2, Sohlh2, Bicc1, Tedc1, Igdcc4, Ube2j1, Tmc4, Pbrm1, Fam131a, Shld2, Vcf1, Fmo6, Kdm5b, Prkd2, Ints6, Fdft1, Rdh1, Gripap1,
Slc44a5, Spink4, Ago3, Sfi1, Nop16, Csrp2, Or9k2, Mab21l1, Mbtd1, Pde7a, Kcnc1, Rras2, Cfc1, Slc18b1, Mat2b, Atp5pf, Vcan, Cdh18, Purg, Myl6, Ca11, Rbm10, Dnaja1, Il1rapl2, Zfp523,
Ylpm1, Ttc3, Slc8a3, Pax2, Thy1, Myrf, Lrriq3, Nudcd3, Kcnj12, Spice1, Hmgcl, Nr4a1, Nt5dc3, Eif2ak2, Mxi1, Gusb, Slc26a11, Cgnl1, Grik2, Mark1, Tmem63c, Kirrel3, Fcer1g, Ccz1, Ninj1,
Rbm43, Asnsd1, Polr2h, Abhd6, Rmdn3, Snai2, Ctsa, Jakmip3, Lgr5, Sik1, Ghdc, Pld2, Zp2, Lsm6, Cdk5rap1, Zranb3, Pi4ka, Taf1b, Ccnb1, Oscp1, Zmynd15, Lyrm2, Nudt8, Tbxa2r, Spr,
Cog6, Hectd4, Chrm1, Nit1, Ccni, Catsperd, Prkcg, Ccna2, Gm37240, Zfp930, Fancl, Vdr, Fndc5, Farsa, Gpsm2, Chmp2a, Glrx2, Tmem35b, Ppp4r3a, Gpr146, Krtap9-21, Bsdc1, Vhl, Myh10, Rhbdd2,
Lemd1, Pla2g7, Cep83, Utp23, Zfp768, Spi1, Sh2b3, Prmt2, Ptpru, Bhmt, Cdk5rap3, Gabrd, Abcg3, Gpc3, H2az1, Cnr1, Padi6, Ltf, Tmem117, Slc6a8, Ppp2r1b, Eif4a3, Mlh3, Zfp612, Dglucy,
Nme2, Acbd5, Col1a2, Marchf3, Asb3, Ism2, Phc2, Ntn3, Prpf8, Pigx, P3r3urf, Twf2, Pnliprp2, Cbarp, Anxa9, Cux1, Asl, Adamts16, Scn1b, Kiz, G2e3, Sema4f, Myo6, Gm5617, Smim10l1,
Pcna, Slc30a9, 2700049A03Rik, Zkscan5, Ablim3, Phf23, Crhr2, Chtf8, Ptges, Helq, Plpp2, Htr7, Tesc, Ptcra, Phf11b, Htr3b, Lactbl1, Clvs2, Ccdc149, Zfp938, Sh3bp5l, Oxsr1, Cxadr, Duxf4, LTO1,
Arhgef9, Kifc5b, Baz1b, Gnl2, Hecw2, Cavin1, Tcfl5, Thg1l, Zfp606, Zbtb47, Bag6, Gldn, Nav3, Slc50a1, Pcdhgb2, Fgfr1, Odf2l, Gpr75, Prune1, Hibch, Rps19bp1, Snx7, Scarf1, Vma21, Lnx1,
Fbxo5, Tnni2, Cib2, Eml2, Nek8, Zscan25, Dph3, Nfkbiz, Snrk, Lce3d, Usp28, Akr1c13, Aacs, Gnpnat1, Apobec3, Trmu, Alkbh5, Tafa3, Sema4c, Rgs3, Acox2, Hoxd4, Iqcb1, Bmp2k, Cdk14,
Egln2, Psmb4, Smim41, Pank2, Add3, Ptdss2, Isca1, Lrriq1, Cryab, Rell2, Pias3, Ttc9, Osbpl5, Afdn, Fbln5, Neu2, Kbtbd11, Carmil2, Kcne3, Raph1, Mgmt, Klk4, Plekhm1, Frmd3, Tuba1b,
Dffb, Txn2, Cyp51, Plac8, Axin1, Tbcel, Senp3, Tshz2, Osbpl6, P4hb, Cntd1, B3galt5, Clstn3, Med27, Orc5, Ndufa10, Odad1, Hmgcll1, Tenm3, Ovol2, Map3k6, Edf1, Apob, Suds3, Lekr1,
Plekha8, Chtop, Elovl2, Gm10719, Mfap3l, Dph1, Slc30a7, Sulf1, Scyl3, Rufy2, Fhit, Fcho1, Chat, Slc9a5, Tmem59, Lysmd3, Unc5c, Mrps23, Tor1a, Pianp, Ca10, Mrps15, Gls2, Mapk15, Mars1,
Krt13, Nucb1, Cfap100, Ephx1, Rprd2, Ankrd55, Zfp62, Clcn7, Edar, Dhrs3, Lnx2, Gm10845, Wdr76, Agxt, Usp2, Zfp385c, A030005K14Rik, Fn1, Tnpo2, Rlbp1, Hmox1, Muc17, Znhit1, Engase, Wfdc15b,
Atp5f1c, Sapcd2, Dctn3, Srr, Golga2, Purb, Amdhd2, Commd3, Dazl, Wscd1, Trp53bp2, Armh1, Asrgl1, Tm9sf3, Kctd12, Trdmt1, Zfp286, Rcbtb1, Apeh, Tmem238, Angel2, Prss43, Arsi, Zfp971, Srp72,
Prg2, Pet100, Dph5, Lins1, Bend3, Camkk2, Kcnk5, Kmo, Irf9, Adra1a, Ndc80, Dpf2, Nme7, Zfp1003, Pphln1, Naa25, Gtf2h5, Tnfaip3, Meox2, Ap1s2, Axl, Gjb1, Slc39a7, Pcdh7, Asb1,
Tcte2, Or51a5, Eno3, Rasgrp4, Atf7, Ccnl1, Trappc4, Cd248, Tmem204, Rab35, Atp13a4, Atp6v0a1, Med13, Aars1, Slc41a3, Gprin1, Hace1, Mrpl43, Oser1, Msi2, Pip4p1, Ppp1r16a, Ice1, Ankrd16, Cdk9,
Ccdc137, Plagl2, Vps26c, Mon1b, Gm136, Kpnb1, Kmt5b, Hacd1, Gm42878, Syt6, Foxo4, Nsmf, Atg13, Rab3b, Mier1, Hoga1, Serpina1f, Edrf1, Slc37a1, Dcaf8, Abhd17c, Sh3bgrl3, Aldoart1, Mpv17, Rnpepl1,
Tlk2, Cyp2d11, Mc4r, Serpina12, Sipa1, Scml2, Eif2a, Lhx4, F10, Spns3, Emilin3, Mettl25b, Fbln2, Tbx10, Lamb1, Aff1, Zfp449, Wdr91, Sap30l, Gramd1c, Adamts3, Cpz, St8sia3, Tnfsf13, Cebpz,
Scn8a, Yod1, Proser1, Ggt7, Pik3r3, Tmem86a, Setd7, Cd81, Bud23, Zfp868, Sec13, Fem1b, Zfp87, Lig3, Gabra2, Aloxe3, Tex22, Lrrc36, Snrpg, Mcc, Irf6, Spock1, Nudt22, Il10ra, Chl1,
Slx9, Elp5, Pard3b, Pdss1, Fignl1, Cdc40, Tecpr2, Taf11, Prss58, Gbp4, Wnt4, Gemin8, Diablo, Gm20537, Gm16181, Csnk1d, Taf4b, Ppat, Nek6, Ros1, Rabif, Miox, Hectd3, Tmprss13, Mob4,
Tac1, Mid1, Ddx18, Fgfr3, Ptgis, Anxa8, Exosc3, Gm20715, Cadm4, Mcoln1, Uba5, Sdk1, Atp5if1, Usf1, Lhx2, Tmc2, Sirt2, Hip1r, Gm17324, Psma2, Pdlim2, Wdsub1, Slco2a1, Tdrd7, Snx20,
Ecscr, Apoa4, Gm20662, Lrig1, Efcc1, Olfm3, Cox4i1, Krt33a, Cyb5rl, Mrpl41, Pprc1, 2410002F23Rik, Foxp4, Ptpn4, Mindy2, Ptpn20, Zfp493, Grxcr1, Pim3, Bbx, Sys1, Vps37c, Utp14b, Hes7, Kif2b,
Pkhd1l1, Anks6, Ccl26, Ncor2, Dmgdh, Dnase1, Elp2, Cygb, Wdr45b, Gatb, Kif19a, Tlk1, St3gal5, Prkacb, Strada, Slc35c1, Hsd11b2, Slfn4, Chn1, Usp43, Kcnip2, Alkbh1, Metrn, Agbl3, Bbs2,
Adamts19, Pknox1, Dhx15, Hsf4, Tmem260, Asmt, Tpm4, Tfb1m, Atad2b, Rgsl1, Hemk1, P3h4, Nphp1, Ano2, Wsb2, Kctd1, Map3k8, Rab23, Cabp1, Drc10, Nup88, Pds5b, Ap5z1, Igfbp4, Fbxo17,
Zdhhc21, Magi2, Nsmce1, Plb1, Krt72, Idua, Zcchc13, Nipbl, Slc46a3, Rps23, Serpina6, Hoxb1, Ccdc138, Tpd52, H2-T13, Efemp1, Exph5, P2rx5, Dlg1, Cdhr3, Rnft2, Pak5, Septin10, Nudt9, Slc45a3,
Krt80, Dolk, Plppr1, Epb41l1, L3mbtl2, Rnf31, Jam2, Szrd1, Metap1d, Cirbp, Dhdds, Fgf20, Zfp777, Tada3, Lamb3, Lpin1, Fam20b, Spmip1, Nxpe3, Mrpl18, Ttc39b, Cdca8, Psph, Marchf1, Npy6r,
Pdpk1, Sh3rf1, Dis3l, Abitram, Sde2, Or2ag2b, Slc39a11, Or1ad8, Wdr83, Megf6, Cryzl2, Ing5, Arhgdig, Iqank1, Cul3, Stard13, Mien1, Ccp110, Garin4, Stra8, Scn7a, Trip10, Ppip5k1, Slc4a7, Galnt6,
Cfap53, Unc50, Mtif2, Wipf3, Lrrc1, Fgfr1op2, P2ry2, Fam187b, Tfeb, Nfkbib, Rpp25l, Ube2q1, Thap12, Klhl15, Tmc3, Dscaml1, Ighv1-67, Eif3b, Vcpkmt, Tspan14, Poc5, Atp5f1a, Agfg1, Gdap1, H3c2,
Dsg2, Prkcsh, Mettl18, Ubap2l, Des, Nkx1-2, Npc1l1, BC049762, Plpp7, Map4k5, Ly6h, Dok2, Dapk1, Trim9, Supv3l1, 1600014C23Rik, Jpt1, BC034090, Plekhm2, Shoc2, Ggps1, Gucy2d, Fam3c, Spo11, Shprh,
Has1, Plcb1, Prss41, Arhgap31, Pnpla1, Zfp341, Tbc1d22a, Lrrc10, Foxl3, Pafah1b3, Rnf227, Bcas1, Tmem39a, Wnt6, Aqp5, Phyhipl, Ctnnbl1, 4930544L04Rik, Armc7, Sec11a, Frmpd4, Stpg3, Dnlz, Ebf1, Heatr5b,
Klhl38, Tm2d2, Timm21, Mpdu1, Zfp36l1, Cyp27a1, Adamtsl4, Smad2, Agtrap, Uck2, Dynlt3, Rps6ka1, Ucp1, Pdcd1, Sema3d, Mmp2, Polr3c, Spata16, Klhl28, Gchfr, Rbm42, Sphk2, Atp23, Ankrd13b, Rmnd1,
Prkdc, Fras1, Dcdc2b, Sox5, Ccl12, Gzma, Itga9, Mybphl, Lhfpl4, Fbxw2, Rnaseh2b, Fign, Septin1, Dnajc22, Igsf9, Git2, Setd3, Scnm1, Rgcc, Nfix, Gm8108, Mfge8, Elavl2, Lrp6, Pbx2,
Il15ra, Pnldc1, Ttc39a, Hcn3, Acads, Noct, Sult5a1, Ppip5k2, Kcna2, Ceacam1, Lrrc43, Afg1l, Rnf185, Zfand4, Zc3hav1l, Rpgrip1l, Akp3, Hdgfl1, Fam222a, Slc35f6, Pax1, Itga2, P2rx3, Chaf1b, Mroh6,
Btbd18, Dlgap3, Hap1, Slf1, Islr2, Gpr85, Mark4, Rnf25, Lta, Mef2d, Sema4b, Zrsr2-ps1, Klhl35, Brme1, H2-Ab1, Snx6, Bicdl2, Rgma, Rims2, Wfdc8, Zmat4, Gmppb, Fbxo48, Acvrl1, Ptprn,
Skil, Usp48, Ythdc1, Nsd2, Zcchc7, Rnf121, Chd1l, Fbxo21, Immp1l, Cpsf7, Nsf, Dmxl2, Gja4, Fbxw19, Prr14l, Hoxa7, Ercc6l2, Trappc14, Rnaseh2a, Gsk3b, Lypd3, Bfsp2, Itln1, Mpl, Gm9821,
Prmt5, F3, Znrf3, Paics, Neurl1b, Wbp11, Mif, Cwh43, Bptf, Palb2, Zfp691, Mavs, Tmt1a, Pla2g12b, Plekha6, Nacc2, Sirt7, Myl12a, Eif1, Foxo6, Efnb2, Dnajc11, Akap10, Krt5, Tex30,
Sugp1, Or10ak9, Yjefn3, Gpd1, Slc2a8, Col23a1, Trp53, Ptgfrn, Nexn, Pdhx, Slc5a8, P4htm, Zfand2b, Jade3, Nipsnap3a, Mta1, Acad11, Vwa3b, Nrdc, Cyth4, Best2, Asprv1, Mxra8, Rsph14, 4930404H24Rik,
Thoc7, Nalf2, Znhit6, Sprr1a, Atp1a4, Spata6, Kif15, Fzd3, Ckap4, Smc3, Crb1, Smarca4, Hspg2, Agfg2, Tmtc4, Ak1, Leprotl1, Ifngr1, Dhfr, Rpgrip1, Ralgapa2, Cc2d2a, Fbxo45, Dtnbp1, Pgap2,
Abi1, Nme3, Ndufb8, Meltf, Pbx1, Gm20532, Ttc41, Ccdc121rt3, Mapre3, Zfp982, Timp4, Pdx1, Gys2, Cdh6, Gm20458, Nbr1, Prss53, Cpne7, Dnajb14, Nr2f2, Vti1a, Rem2, Grin1, Spag1, Tmem63a,
Apba3, Ncln, Trpv1, Eef2kmt, Dennd1c, Rpa1, Pard6b, Rhoa, Hid1, Pkd1l2, Tmem143, Bcl9l, Cdhr5, Arhgap33, Pex11a, Styxl1, Mef2a, Nudcd1, Cstf3, Cort, Krabd3, Tmem165, Iba57, Enpp6, Dph6,
Zdhhc7, Rnaset2a, Abat, Picalm, Bcl2, Fyco1, Kyat3, Madd, Nrsn2, Ptdss1, Psmd1, Gm42421, Ahnak2, Mrps21, Mtrf1l, Mpv17l2, C4b, Cln3, Kctd3, Ldhd, Aimp1, Pdss2, Has3, Rhob, Axin2,
Adad1, Gm2a, Zfp524, Dusp26, Gabbr1, Psma4, Copg2, Sec14l1, 1500011B03Rik, Ccdc170, Otoa, Myt1, Hdac10, Tubgcp6, Ankra2, Capn12, Tmem135, Polr1d, Ap2b1, BC024978, Rnf128, Gstz1, Krtap10-33, Hmg20a, Ak2,
Slc14a1, Sik3, Lenep, Arl3, Rasa3, Lrrc2, Slc29a4, Gramd2a, Rps27a, Def8, Gpx4, Phxr2, Csf2rb, Traf3, Jazf1, Hcrtr2, Adam11, Ctnna3, Foxc1, Fiz1, Aunip, Cyp17a1, Pcyox1, Peg10, Tcp11,
Slc16a11, Rab19, Ryr3, Bckdk, Parvb, Lpcat2, Sema6a, Cracr2b, Prrx2, Rasip1, Gm10401, Dynll2, Ldb1, Crlf2, Dnai1, Lurap1, Zfyve28, Klhl3, Pthlh, Mapk6, Psmb3, Mllt11, Meis2, Sec24a, Wdr6,
Hs3st6, Hspb2, Chst11, Ppp4r3b, Coro7, Cdyl, M1ap, Ccl22, Egf, Dot1l, Glra1, Whamm, Pabir2, Tbc1d8, Morn2, Slc25a42, Calb2, Slc26a6, Grb10, Sf3b6, Aff4, Fcrla, Pkib, Ogfod3, Reep1,
Ntn4, Mboat2, Clstn2, Tmem130, Rnf141, Fcf1, Rchy1, Cmtm1, Acyp1, Ftsj1, Krtap12-22, Mcts2, Fhl1, Klhdc8b, Tgif2, Herc4, S100b, Pla2g4b, Akt3, Chst5, Tagln, Stpg1, Cage1, Card19, Metap2,
Hemgn, Mrpl13, Nectin4, Ik, Cpa2, Pde12, Hook3, Eif3i, Vps9d1, Dennd10, Zfp605, Als2cl, Gpr12, Plekha2, Ifna11, Vegfa, Srgap3, Mtch2, Parp3, Enho, Atp8a2, Dcun1d2, Rps21, Eme2, Pts,
Terb1, Tnfrsf13b, Nsmce2, Cenpn, Ccdc180, Morc2a, Gp9, Rnf146, Sla, Ms4a1, Lss, Spmip11, Lpcat4, Slc25a26, Amigo2, Taf4, Ube2e3, Dock3, Med12l, Hdhd3, Fbn1, Bcl7a, Mrrf, Dag1, Hoxd10,
Tomm20l, Snrpe, Phf8, Col1a1, Tmprss5, Hoxa11, Macir, Ilf2, Kif20a, H2-Q6, Krtap12-1, Shisa5, Oxtr, Marveld2, Trip13, Synj2, Mea1, Elk3, Medag, Rps5, Il12rb1, Abhd14b, Sh2d6, Fsip2l, Kiss1r,
Crygd, Gjb4, Ndufa12, Hdhd5, Kcmf1, Pllp, Bcas2, Dctpp1, Adig, Ccbe1, Rpl7a, Pwwp2a, Nrg2, Noazfp, Eif3l, Npm1, Gpalpp1, Cyp2b23, Tlx2, Ighv8-5, Sephs1, Rbak, Kcnj2, Pik3r1, Spata31e2,
Vapa, Echs1, Pde4d, Tardbp, Cdc20b, Tmsb10, Pdia6, Rfpl4b, Cgref1, Frmd5, Dpy19l2, Idh3b, Dtd1, Ndufaf6, Slc25a32, Gcsh, Tti1, Pdzd7, Sertad2, Cacnb2, Kcnh5, Senp1, Hps1, Ctr9, Ecpas,
Arl6ip1, Abcc4, Arsa, Wdr54, Ralgds, Prpsap1, Or9s13, Bivm, Prss46, Creld2, Zbtb24, Cubn, Adprs, Cd209b, Meiosin, Adgrb2, Smad4, Nmnat3, Lrfn5, Lcat, Zic4, Ppp1r21, 1700009N14Rik, Lhpp, Tm6sf2,
Syk, Pip5k1c, Psma5, Man1a2, Comp, Cdkn1a, Adrb3, Atp11c, Ighmbp2, Irf2, Lingo2, Cep120, Spdya, Ces2f, Cep41, Ccr6, Mettl13, Map2k5, Cckbr, Arhgef38, Kctd17, Lrrc74b, Tgfb2, Filip1, Trappc2,
Smagp, Lum, Kcnc4, Nherf2, Utp25, Srsf5, Fen1, Adam23, Sstr3, Rabggtb, Cd37, Ccdc124, Echdc2, Arf2, Sh3tc1, Epn3, Plbd1, Ppih, Cyp2w1, Pnliprp1, Nlrp4c, Slc25a31, Use1, Pde6d, Nup214,
Gab2, Smad9, Slc27a5, Stox1, Spata3, Birc2, Mcoln2, Cflar, B4galt6, Cpsf2, Hmx3, Pigt, Clec4g, Myo1c, Eri3, Pcdhga9, Cnot4, Ephb3, Cep57l1, Megf11, Ppp1r9b, Rhot2, Dnttip1, Slc25a47, Evi2a,
Rab30, Nosip, Wdr5, Zfp367, Pdcd2, Pmm2, Cfap58, Strbp, Khdrbs3, Rps3, Lbhd2, Ssna1, Pabpc4l, Dock10, Alg1, Snx8, Myo1d, Plagl1, Pank4, Gm43517, Ybx2, Arhgef16, Ccnd3, Rala, Ap1s1,
Prf1, Map1s, Plgrkt, Col6a3, Rbsn, Hsf5, Kansl2, Slc22a5, Dgcr2, Etv5, Abcg4, Ptp4a3, Mutyh, Rasl2-9, Pcdh9, U2surp, Spata31d1e, Slc13a5, Tfec, Rab2b, Slc26a5, 1700029H14Rik, Sec61b, Wfdc17, Polr2e,
Cs, Ppargc1a, Tfg, Mtfr2, Arid5a, Zbtb37, Tbce, Fam221b, Paqr8, Paxbp1, Ffar3, Tcaf2, Sack1e, Pkn1, Selenov, Ocln, Rap1gap, Srp9, Mef2b, Spata18, 4933427D06Rik, Ppwd1, Eepd1, Ddx31, Ankrd68,
Ccn3, Zmym5, Irf8, Ulk1, Kdm4d, Lpcat3, Map3k7, Tpra1, Gpr149, Ripply3, Atp5mc3, Zeb1, Tfap2b, Gsdme, Zfp518a, Cdh3, Trappc8, Tex101, Derl3, Dusp16, Syncrip, Hpd, Pomk, Mtcl1, Zfp326,
Bhlha15, Cox5b, Kcnip1, Plvap, 1700020L13Rik, Cep85, Abce1, CN725425, S100pbp, Atl3, Rpl31, Lce6a, Atp6v0a4, Paip1, Ropn1, Med25, Fstl5, Trappc11, Inca1, Spryd7, Chmp7, Fancc, Rap2c, Smarcc1, Hmx1,
Prpf6, Mtfr1, Ankrd54, Eva1b, Nt5el, Tmem63b, Zfp426, Fkbp10, Jarid2, Lao1, Galnt11, Cpne3, Mrps17, Abo, Rhbdl2, Col16a1, Gngt1, Thtpa, Ndufaf5, Mastl, Tmod1, Mcm4, Qsox2, Gaa, Dhrs13,
B3glct, Agap3, Synpr, Nrbp2, Marveld1, Pax5, Wdr11, Gm14496, Scd3, Klf17, Enpp1, Toe1, Adgrf3, Amigo1, Tmf1, Tfip11, Gm10549, Mxd3, Galnt16, Mt2, Trim36, Ciapin1, Gopc, Eef1a1, Atp2b2,
Mad2l2, Nap1l5, Ptafr, Trmt10a, Ksr1, Hdgf, Tnfaip8l3, Gm4553, Dnajc2, Spry4, Grpel2, Serhl, Bmp8a, Dgcr6, Impdh2, Farsb, Chrnb1, Mrpl48, Gar1, Fam227a, Rtn4rl2, Zfp629, 9430097D07Rik, Rangap1, Ccdc127,
Cog1, Glt28d2, Steap3, Negr1, Nmnat2, Usp29, Sel1l, Ubxn6, Il11ra1, Fbxo39, Lrrk1, Shroom3, Hs6st3, Nicol1, Nipal1, Bms1, Gjd2, Hcfc2, Osbp2, Zdhhc20, Prkce, Cd55, Bop1, Dipk2b, Fam170b,
Cep170, Creb3l1, Zc3h18, Gosr2, Pkp1, Etfa, Kif21b, Slc38a6, Creb3l3, Cdk16, Scfd2, Foxs1, Cchcr1, Limd2, Stk10, Zfp583, Arhgap1, Spc25, Nmu, Unc80, Slc38a1, Mybpc1, Rab6b, Itgb3bp, Umodl1,
Eif2ak4, Cntn4, Ipo7, Il3ra, Septin11, Cpne9, Golgb1, Fkbp5, Kcnab1, Stradb, Arid4b, Ccng2, Npsr1, Disp2, Spmap2l, Aanat, Zfp318, Il17c, H2bc7, Deptor, Spmip8, Cdc50b, Ncald, Dcp1b, Czib,
Slc2a3, Tg, Fkbp2, Nub1, Arhgap27, Astn1, Gng5, Cabyr, Psrc1, Tspan15, Wiz, Hfe, Kdm6a, Ccdc146, Uqcrc1, Dzip3, Lin7b, Mrps33, Zfp219, Gpatch3, Hsd17b3, Csgalnact1, Kcna4, Rps12, Lrrfip2,
Gmeb1, Acaa2, Nol8, Nabp2, Tas2r4, Glmp, Nol6, Prim2, Gm2974, Rrp8, Polr3f, Mycn, Chek2, Rbm7, Psma7, Scg3, Fam3b, Prickle4, Wapl, Ntmt1, Zdbf2, Gstm1, Drg1, Epop, Sprtn,
Rps13, Ddx54, Fam163b, Nlrx1, Comt, Dazap1, Iah1, Tsen15, Rab7, Apc, Yipf3, Fbxw5, Stk38, Pigc, Actl6b, Naa60, Mrtfa, Dtx3, Flywch2, Lemd2, Gm43720, Stk33, Gpr37l1, Snx4, Prm3,
Kdg4, Mrpl32, Plcxd1, Pms1, Gss, Rbm45, Slx4ip, Gnptg, Ift88, Pcbp3, Rpl26, Pdp1, Rsph10b, Rps6kb1, Spaca3, Polr3gl, Gm9958, Necab1, Ripor2, Clk3, Rbbp5, Zfp277, Ipo9, Sectm1b, Spata13,
Tsc22d2, Rpl37, Camkv, Sec11c, Anapc2, Bicd1, Arhgef15, Cdh20, Det1, Dcaf6, Taar6, Ube4b, Helz, Blcap, Rab18, Cnnm4, Map2k4, Dennd1a, Dedd2, Crtc2, Irx5, Oxld1, 2900026A02Rik, Pcolce, Mmp12,
Opn4, Acsbg1, Rela, Ppp4c, Noxa1, Muc6, Grik5, Slc45a1, Tmem129, Ttc6, Ryk, Arnt2, Tmem44, Nek7, Stx6, Psmb9, Chst15, Zfp704, Arhgap21, Gtf3c3, Cox5b-ps, Psmb1, Taf6l, Agbl4, Phactr2,
Rapgef4, Ddx42, Myo3a, Pcgf6, Pcid2, Catsperz, Calu, Ppp4r2, Eral1, Caly, Rgs7, Pafah1b1, Slc25a17, Gm5447, Frmd6, Pde9a, Zfp696, Ankfy1, Rnf43, Acrbp, Traf3ip3, Qng1, Vamp5, Pgpep1l, Ddx23,
Anks1, Hvcn1, Lmod1, Smarce1, Edn2, Nos1, Elfn1, Adam22, Phactr3, Polr3d, Ago2, Edc4, Or11m3, Tiam1, Sgtb, Tbkbp1, Fstl1, Cfap46, Ears2, Cytl1, Dhx32, Gmfg, Faap20, Tanc1, Gskip,
Lpar2, Abcb4, Amz1, Slc23a2, Ush1c, Myef2, Dbndd1, Shc4, Duxf3, Cacnb1, Tuba3a, Exoc6b, Stard3nl, Dclre1c, Dipk1c, Cish, A330017A19Rik, Nlrc3, Gdf2, Cep131, Hivep1, Bicdl1, Rhbdf2, Wnt2, Crlf1,
Ankrd29, Gm11733, Ecsit, Plxna1, Bsx, Loxhd1, Wipf2, Slc25a4, Rab3gap1, Smim24, Bzw2, Armc10, Kcnj9, Accs, Lsm14a, Prelid1, Reln, Tatdn3, Cct5, Ank1, Herc2, Aven, Cd200r1, Arid4a, Fkbp15
